Gene set: Oxoglutaric Acid
Species: Homo sapiens
Database: Enrichr library Metabolomics Workbench Metabolites 2022
Set type: enzymes and proteins linked to a metabolite
Resource: https://www.metabolomicsworkbench.org/

Genes (35):
AASS ABAT AGXT AGXT2 ALDH1B1 ALDH2 ALDH3A2 BBOX1 BCAT1 BCAT2 DLD DLST GLUD1 GOT1 GOT2 GPT GPT2 IDH1 IDH2 IDH3A IDH3B IDH3G KDM2A KDM2B L2HGDH
OAT OGDH P4HA3 PLOD1 PLOD2 PLOD3 PSAT1 TAT TET1 TMLHE
